Organism: Danio rerio
Source: FishEnrichr library GO Biological Process GeneRIF Predicted zscore
Set type: genes predicted for the term from their co-expression with genes already linked to it

Genes (99):
- dvl2 (dishevelled segment polarity protein 2)
- her8a (hairy-related 8a)
- apela (apelin receptor early endogenous ligand)
- olig4 (oligodendrocyte transcription factor 4)
- fscn2b (fascin actin-bundling protein 2, retinal b)
- nop10 (NOP10 ribonucleoprotein homolog (yeast))
- neurog1 (neurogenin 1)
- sox11a (SRY-box transcription factor 11a)
- nkx6-1 (NK6 homeobox 1)
- slc17a8 (solute carrier family 17 member 8)
- etv4 (ETS variant transcription factor 4)
- tp53 (tumor protein p53)
- smarca4a (SWI/SNF related BAF chromatin remodeling complex subunit ATPase 4a)
- utp25 (UTP25 small subunit processor component)
- dhfr (dihydrofolate reductase)
- hdac1 (histone deacetylase 1)
- ssrp1a (structure specific recognition protein 1a)
- gar1 (GAR1 ribonucleoprotein)
- hoxd4a (homeobox D4a)
- dld (deltaD)
- meox1 (mesenchyme homeobox 1)
- vangl2 (VANGL planar cell polarity protein 2)
- dlx3b (distal-less homeobox 3b)
- pcsk5a (proprotein convertase subtilisin/kexin type 5a)
- wnt5b (wingless-type MMTV integration site family, member 5b)
- irx7 (iroquois homeobox 7)
- ewsr1a (EWS RNA binding protein 1a)
- rps19 (ribosomal protein S19)
- gpc4 (glypican 4)
- cdkn1ca (cyclin dependent kinase inhibitor 1Ca)
- fbl (fibrillarin rRNA 2'-O-methyltransferase)
- dla (deltaA)
- myo6b (myosin VIb)
- slc43a1a (solute carrier family 43 member 1a)
- net1 (neuroepithelial cell transforming 1)
- six1b (SIX homeobox 1b)
- gfi1aa (growth factor independent 1A transcription repressor a)
- yap1 (Yes1 associated transcriptional regulator)
- otol1a (otolin 1a)
- fgfr1a (fibroblast growth factor receptor 1a)
- stm (starmaker)
- elavl1a (ELAV like RNA binding protein 1a)
- alcamb (activated leukocyte cell adhesion molecule b)
- fgf10a (fibroblast growth factor 10a)
- nkx2.7 (NK2 transcription factor related 7)
- pcdh18b (protocadherin 18b)
- crabp2a (cellular retinoic acid binding protein 2, a)
- id1 (inhibitor of DNA binding 1, HLH protein)
- sfrp1a (secreted frizzled-related protein 1a)
- rpl36 (ribosomal protein L36)
- atp2b1a (ATPase plasma membrane Ca2+ transporting 1a)
- selenoh (selenoprotein H)
- hspb1 (heat shock protein family B (small) member 1)
- sp9 (sp9 transcription factor)
- atoh1a (atonal bHLH transcription factor 1a)
- ybx1 (Y box binding protein 1)
- dkc1 (dyskerin pseudouridine synthase 1)
- pcna (proliferating cell nuclear antigen)
- dlx5a (distal-less homeobox 5a)
- cyp26a1 (cytochrome P450 family 26 subfamily A member 1)
- rax (retina and anterior neural fold homeobox)
- s100s (S100 calcium binding protein S)
- dpy30 (dpy-30 histone methyltransferase complex regulatory subunit)
- crabp2b (cellular retinoic acid binding protein 2, b)
- myf5 (myogenic factor 5)
- sox19a (SRY-box transcription factor 19a)
- arf1 (ARF GTPase 1)
- plod1a (procollagen-lysine, 2-oxoglutarate 5-dioxygenase 1a)
- her1 (hairy-related 1)
- ajuba (ajuba LIM protein)
- metap2b (methionyl aminopeptidase 2b)
- wls (Wnt ligand secretion mediator)
- efnb2b (ephrin B2b)
- fgf3 (fibroblast growth factor 3)
- sox21a (SRY-box transcription factor 21a)
- cdx4 (caudal type homeobox 4)
- ism1 (isthmin 1)
- selenon (selenoprotein N)
- nog1 (noggin 1)
- boc (BOC cell adhesion associated, oncogene regulated)
- rbm24a (RNA binding motif protein 24a)
- bmp2b (bone morphogenetic protein 2b)
- sec31a (SEC31 homolog A, COPII coat complex component)
- hes3 (hes family bHLH transcription factor 3)
- lamb1a (laminin subunit beta 1a)
- gsc (goosecoid)
- snu13b (SNU13 homolog, small nuclear ribonucleoprotein b (U4/U6.U5))
- snai1a (snail family zinc finger 1a)
- ccnd1 (cyclin D1)
- pax2a (paired box 2a)
- kri1 (KRI1 homolog)
- smo (smoothened, frizzled class receptor)
- sae1 (SUMO1 activating enzyme subunit 1)
- arf5 (ADP-ribosylation factor 5)
- fzd7a (frizzled class receptor 7a)
- tfap2a (transcription factor AP-2 alpha)
- bmp2a (bone morphogenetic protein 2a)
- actl6a (actin like 6A)
- pes1 (pescadillo ribosomal biogenesis factor 1)

Gene set: otic placode formation (GO:0043049)
